Organism: Gallus gallus
Source: Gene Ontology annotations
Aspect: biological process
Evidence codes: IBA biological aspect of ancestor; IEA electronic annotation

Genes annotated directly (3):
- ESR1: involved in, IBA; IEA
- GPER1: involved in, IBA
- ESR2: involved in, IEA; IBA

Genes annotated directly: involved in, IEA (6):
- POU4F2 (POU class 4 homeobox 2)
- DDX5 (DEAD-box helicase 5)
- TRIP4 (thyroid hormone receptor interactor 4)
- DDX17 (DEAD-box helicase 17)
- PPARGC1B (PPARG coactivator 1 beta)
- AR (androgen receptor)

GO term: estrogen receptor signaling pathway
A nuclear receptor-mediated signaling pathway initiated by an estrogen binding to an intracellular receptor of the nuclear receptor protein family, and ending with regulation of a downstream cellular process, e.g. transcription.
Identifier: GO:0030520
Synonyms: intracellular estrogen receptor signaling pathway; nuclear receptor-mediated estrogen signaling pathway
Parent terms: is a nuclear receptor-mediated steroid hormone signaling pathway
